# protein C inhibitor-TMPRSS11E complex

Organism: Bos taurus
Source: Gene Ontology annotations
Aspect: cellular component
Evidence codes: ISS sequence or structural similarity

A heterodimeric protein complex that contains protein C inhibitor (SERPINA5) and transmembrane protease serine 11E (TMPRSS11E); formation of the complex inhibits the serine protease activity of transmembrane protease serine 11E.

Genes annotated directly (1):
- SERPINA5 (serpin family A member 5): part of, ISS

Identifier: GO:0036025
Synonyms: PCI-TMPRSS11E complex; plasma serine protease inhibitor-TMPRSS11E complex; protein C inhibitor-transmembrane protease serine 11E complex; serpin A5-TMPRSS11E complex; SERPINA5-TMPRSS11E complex
Parent terms: is a serine protease inhibitor complex
